# triose-phosphate:phosphate antiporter activity

Organism: Arabidopsis thaliana
Source: Gene Ontology annotations
Aspect: molecular function
Evidence codes: IBA biological aspect of ancestor

Enables the transfer of a solute or solutes from one side of a membrane to the other according to the reaction: triose-phosphate(out) + phosphate(in) = triose-phosphate(in) + phosphate(out).

Genes annotated directly (2):
- CUE1 (Glucose-6-phosphate/phosphate translocator-like protein): enables, IBA
- PPT2 (phosphoenolpyruvate (pep)/phosphate translocator 2): enables, IBA

Identifier: GO:0009670
Synonyms: dihydroxyacetone phosphate:phosphate antiporter activity; triose phosphate antiporter; triose phosphate translocator
Parent terms: is a organophosphate:phosphate antiporter activity; is a triose-phosphate transmembrane transporter activity
